Set: sialyltransferase activity
Species: Homo sapiens
Database: Harmonizome dataset GO Molecular Function Annotations 2015
Description: Catalysis of the transfer of sialic acid to an acceptor molecule, typically the terminal portions of the sialylated glycolipids (gangliosides) or to the N- or O-linked sugar chains of glycoproteins. (Gene Ontology, GO_0008373)
Link: http://amigo.geneontology.org/amigo/term/GO:0008373
Set type: molecular function

Genes (20):
ST8SIA4, ST3GAL2, ST8SIA5, ST6GALNAC2, ST8SIA2, ST6GALNAC5, ST6GALNAC3, ST3GAL4, ST3GAL1, ST8SIA6, ST6GAL1, ST6GALNAC4, ST8SIA1, ST6GALNAC1, ST6GAL2, ST8SIA3, ST6GALNAC6, ST3GAL3, ST3GAL5, ST3GAL6
